Relations of Homo sapiens SCAND1 in MSigDB transcription factor motif sets, through Pathway Commons

SCAND1 has its expression controlled by LEF1; TCF3; ZEB1.